# COPZ2

Organism: Homo sapiens
Source: Harmonizome dataset Pathway Commons Protein-Protein Interactions
Set type: interacting protein
Association: protein-protein associations from low-throughput or high-throughput protein-protein interaction data
Measurement: association by data aggregation

coatomer protein complex, subunit zeta 2. This gene encodes a member of the adaptor complexes small subunit family. The encoded protein is a subunit of the coatomer protein complex, a seven-subunit complex that functions in the formation of COPI-type, non-clathrin-coated vesicles. COPI vesicles function in the retrograde Golgi-to-ER transport of dilysine-tagged proteins. [provided by RefSeq, Feb 2014] (NCBI Entrez Gene Database, 51226)

Genes (5):
ARCN1 COPB1 COPB2 COPG1 COPG2

Link: http://www.ncbi.nlm.nih.gov/gene/51226
